Ankyloblepharon filiforme adnatum-cleft palate syndrome
Homo sapiens, Orphanet rare diseases and associated genes

A rare, syndromic, developmental defect of the eye malformation characterized by unilateral or bilateral, single or multiple, filiforme bands of elastic tissue which connect the eyelid margins at the grey line, associated with cleft lip and palate. Eye examination is otherwise normal.

Identifier: ORPHA:1072
Parent terms: is a Ankyloblepharon-ectodermal defects-cleft lip/palate syndrome

Associated genes (1):
- TP63 (tumor protein p63): disease-causing germline mutation(s), PMID:32953416
